Organism: Drosophila melanogaster
Source: Gene Ontology annotations
Aspect: biological process
Evidence codes: IEA electronic annotation; IMP mutant phenotype

Genes annotated directly (3):
- sli (slit): involved in, IEA
- Sin3A (Sin3A): involved in, IMP PMID:22890320
- N (Notch): involved in, IEA

Further genes annotated to more specific terms (141):
18w ab Abi AdamTS-A Akt aop apt awd baz bbg BicC bnl brn btl bun Burs CalpB CASK Cdc42 Ced-12 cindr cnk Cortactin cpb Crk
csw cup Cyfip dally Delta Dhc64C Diap1 Dlg5 dlp dome dop dor dpp drk dsh Dsor1 dysf EcR Egfr egh ena esg ex flr fz
GMF Hakai hh hop hpo if jar jing kay kel kibra kni knrl ksr kug kuz LanB1 Lar Lis-1 mbc Mhc mim mir-989 Mrtf mys
nudE Pak3 par-1 par-6 phtm pnt pnut psidin Ptpmeg2 Pvf1 Pvr Rab11 Rab5 Rab7 Rac1 Raf Rala Rap1 Ras85D rhea Rho1 RhoL rib rk rols
ru Sdc Sec15 Sec5 Sec6 Sec8 Septin1 Septin2 sfl sgl Shc shd shg shi sl slbo Socs36E Sos sosie spi spoon sqd sqh sr stai
Stam Stat92E stumps tai tj tsr twf upd1 usp Vang Vav veli Vhl wts yki zip

GO term: epithelial cell migration
The orderly movement of an epithelial cell from one site to another, often during the development of a multicellular organism.
Identifier: GO:0010631
Parent terms: is a ameboidal-type cell migration; part of epithelium migration
Child terms with annotated genes: follicle cell of egg chamber migration (114); epithelial cell migration, open tracheal system (36)
